Organism: Homo sapiens
Source: miEAA, miRPathDB Reactome mature

microRNAs (69):
hsa-miR-491-3p, hsa-miR-6748-5p, hsa-miR-139-5p, hsa-miR-221-3p, hsa-miR-200b-3p, hsa-miR-6839-3p, hsa-miR-550a-3p, hsa-miR-216b-5p, hsa-miR-34a-5p, hsa-miR-5004-3p, hsa-miR-301a-3p, hsa-miR-615-3p, hsa-miR-1306-3p, hsa-miR-1293, hsa-miR-3940-5p, hsa-miR-138-5p, hsa-miR-6766-5p, hsa-miR-29a-3p, hsa-miR-1287-5p, hsa-let-7a-5p, hsa-miR-363-5p, hsa-miR-451a, hsa-miR-98-5p, hsa-miR-34c-5p, hsa-miR-223-3p,
hsa-miR-1276, hsa-miR-15a-5p, hsa-miR-3666, hsa-miR-146a-3p, hsa-miR-653-5p, hsa-miR-4766-5p, hsa-miR-29c-3p, hsa-miR-5693, hsa-miR-8078, hsa-miR-6730-5p, hsa-miR-5581-3p, hsa-miR-6745, hsa-miR-2054, hsa-miR-4724-5p, hsa-miR-187-5p, hsa-miR-6802-5p, hsa-miR-200c-3p, hsa-miR-449a, hsa-miR-320b, hsa-miR-296-3p, hsa-miR-378a-3p, hsa-miR-130a-3p, hsa-miR-365a-3p, hsa-miR-629-5p, hsa-miR-4295,
hsa-miR-8057, hsa-miR-24-3p, hsa-miR-155-5p, hsa-miR-6822-3p, hsa-miR-429, hsa-miR-760, hsa-miR-203a-5p, hsa-miR-4507, hsa-miR-9-3p, hsa-miR-3663-3p, hsa-miR-4483, hsa-miR-652-3p, hsa-miR-6756-5p, hsa-miR-548v, hsa-miR-301b-3p, hsa-miR-29b-3p, hsa-miR-6759-5p, hsa-miR-100-5p, hsa-miR-146a-5p

microRNA set: Senescence-Associated Secretory Phenotype (SASP)
